microRNA set: positive regulation of ERK5 cascade (GO:0070378)
Species: Homo sapiens
Database: miEAA, GO Annotations indirect mature

microRNAs (1):
- hsa-miR-16-5p
